dopaminergic neuron axon guidance
Macaca mulatta, Gene Ontology annotations

The chemotaxis process that directs the migration of an axon growth cone of a dopaminergic neuron to a specific target site in response to a combination of attractive and repulsive cues.

Identifier: GO:0036514
Synonyms: DA axon guidance; dopaminergic axon guidance; mdDA axon guidance
Parent terms: is a axon guidance
Child terms with annotated genes: chemorepulsion of dopaminergic neuron axon (1)
Aspect: biological process
Evidence codes: IEA electronic annotation

Genes annotated directly (2):
- VANGL2 (VANGL planar cell polarity protein 2): involved in, IEA
- FZD3 (frizzled class receptor 3): involved in, IEA

Further genes annotated to more specific terms (1):
WNT5A
